Transcription factor: ZIC3 (Zic family zinc finger 3)
Species: Homo sapiens
Database: ChEA3, ARCHS4 co-expression library
Content: the 300 genes whose expression follows the factor's most closely across public RNA-seq samples

Co-expressed genes (300):
VRTN, FZD7, TRIM71, GPC4, LIN28A, CRIPTO, SALL2, C13orf42, DNMT3B, PODXL, PHC1, LRRK1, HHLA1, IL17RD, ZSCAN10, SEMA6A, SLC16A1, CECR2, ABHD12B, LRRN1, SEPHS1, APELA, IGF2BP1, CNMD, CLDN6,
PRDM14, ZIC2, RCOR2, SLC7A3, SALL4, L1TD1, SINHCAF, RBPMS2, USP44, ZIC5, CACHD1, HNRNPA1, TERF1, CYP2S1, TEAD2, ZFP42, IGF2BP3, HMGB3, PAICS, FGFR1, LIN28B, CCNG1, HES3, FBN3, POU5F1,
CYP26A1, AASS, NR6A1, CNTNAP2, HDAC2, LAPTM4B, DPPA4, NLGN4X, CD24, JARID2, SNRPN, TCF7L1, VASH2, CDH2, AP1S2, IDH1, OTX2, MAGEB17, RBBP4, GPR176, ARID3B, ZIC4, ZNF532, MSH2, ACVR2B,
MYH10, LOC102724560, TENT5B, ADGRL2, ANOS1, FRAS1, CER1, NLN, GULP1, PSIP1, NIPSNAP1, NASP, SET, UGP2, NPM1, SRP9, PHC1P1, TUBB, TCEAL8, MFAP2, G3BP1, CBX2, ZNF423, EPHA1, VANGL2,
CRIPTO3, MTA3, MSH6, LDHB, IPO5, TMEFF1, H2AZ1, ENAH, RPL39L, YWHAE, GJA1, HAS2, BEND3, USP9X, LARP7, HELLS, PTPRG, COL26A1, NAP1L1, AUTS2, SALL1, ARMCX2, FNBP1L, RCC2, SMARCC1,
NANOG, KLHL23, FEZF1, RHOBTB3, SSB, ADAMTS19, HNRNPA2B1, PSAT1, KDM5B, TET1, SOX2, IGLON5, XRCC5, BCAT1, DPYSL3, RCN2, QSER1, POLR3G, P3H2, WDHD1, GLI2, FZD3, SUMO2, ZIC1, ZNF770,
SMO, MORF4L1, ADH5, CXADR, HSD17B4, MAD2L2, BMPR1A, BEX3, ROR1, MAD2L1, MACROH2A2, RND2, HNRNPC, NKX1-2, COL4A6, FKBP3, TSPAN6, TMSB15A, DLK1, KNOP1, STK26, AKIRIN1, JADE1, NONO, SDK2,
NAE1, GINS1, RRAS2, CBX1, MARCKSL1, PHF6, NODAL, ANKRD18CP, SERBP1, HSP90AB1, DBN1, RAN, TUBB2B, TRIM24, PARP1, BUB1, SERINC5, SFRP1, SLC25A13, CSRP2, PRPF40A, EOMES, ZNF521, TCEAL9, GJC1,
ZNF738, NUDT10, KDM1A, NREP, G3BP2, NKAIN1, CBX5, HMGB1, HMGCR, CTPS2, ZNF649, HIP1, ADAMTS7, GLI3, NXN, ZNF589, CCNJ, SMS, LDB2, PLSCR2, HSPD1, CLN8, PAWR, PHGDH, DCPH1,
SUMO1, SYT6, PPAT, ROR2, FGF17, ST6GALNAC3, CACNG7, FDFT1, CDC25A, WWC2, WNK3, ANXA11, PLEKHG4B, BUB1B, CA14, FOXD3, HMGA1, NT5DC2, PGAM1, PSKH2, USP28, GABRB3, NINL, SLC39A10, SLC2A3,
CAST, ZNF608, LLGL1, SUPT16H, PLEKHA8, MYEF2, SALL3, NUDT15, TARDBP, TENM3, TMTC3, SKIL, CGNL1, OR52A1, GET1P1, ILF3, PHF21B, MVP, NUDT21, MBNL1, BCL9, GLDC, N4BP2, PTPRS, ALDH7A1,
PLS3, DCP2, GYG2, MTF2, HMGN3, FUBP1, TMEM167A, EXTL2, HACD3, ADD2, PLP2, XPO1, MAGED4B, PDHB, MSMO1, HMGCS1, HNRNPA0, SNRPE, CWC27, SP8, AIF1L, DLGAP5, KIF26A, SFRP2, UNG
